Disease: Sarcoidosis
Species: Homo sapiens
Database: Orphanet rare diseases and associated genes
Description: A rare multisystemic, autoinflammatory disorder of unknown etiology characterized by the formation of immune, non-caseating granulomas in any organ(s), leading to variable clinical symptoms and severity. Clinical presentation is typically with persistent dry cough, eye or skin manifestations, peripheral lymph nodes, fatigue, weight loss, fever or night sweats, and Löfgren syndrome.
Identifier: ORPHA:797
Parent terms: is a Non-familial restrictive cardiomyopathy; is a Inflammatory and autoimmune disease with epilepsy; is a Systemic inflammatory disease associated with an acquired peripheral neuropathy; is a Secondary interstitial lung disease specific to adulthood associated with a systemic disease; is a Non-genetic systemic disease with glomerulopathy as a major feature; is a Systemic diseases with anterior uveitis; is a Systemic diseases with posterior uveitis; is a Systemic diseases with panuveitis; is a Pituitary hormone deficiency secondary to a granulomatous disease; is a Rare systemic disease; is a Granulomatous autoinflammatory syndrome; is a Rare pediatric systemic disease

Associated genes (2):
- HLA-DRB1 (major histocompatibility complex, class II, DR beta 1): major susceptibility factor, PMID:22991420
- BTNL2 (butyrophilin like 2): major susceptibility factor, PMID:15735647
